Organism: Xenopus laevis
Source: Gene Ontology annotations
Aspect: molecular function
Evidence codes: IEA electronic annotation

Genes annotated directly (2):
- acly.S: enables, IEA
- acly.L: enables, IEA

GO term: ATP citrate synthase activity
Catalysis of the reaction: acetyl-CoA + ADP + H+ + oxaloacetate + phosphate = ATP + citrate + CoA.
Identifier: GO:0003878
Synonyms: ATP-citrate (pro-S)-lyase activity
Parent terms: is a acyltransferase activity, acyl groups converted into alkyl on transfer
